Organism: Canis lupus familiaris
Source: Gene Ontology annotations
Aspect: biological process
Evidence codes: IEA electronic annotation

Genes annotated directly (1):
- LSM14B (LSM family member 14B): involved in, IEA

GO term: maternal mRNA clearance
The chemical reactions and pathways resulting in the clearance of maternal mRNA transcripts from the zygote as part of the maternal-to-zygote transition in gene expression.
Identifier: GO:0141065
Synonyms: maternal mRNA degradation; maternal transcript clearance; maternal transcript degradation
Parent terms: is a mRNA catabolic process; part of maternal-to-zygotic transition of gene expression
